Phenotype: Elevated circulating deoxyuridine concentration
Species: Homo sapiens
Database: Human Phenotype Ontology gene annotations
Description: Concentration of 2-deoxyuridine in the blood circulation is above the normal range.
Identifier: HP:0034277
Parent terms: is a Abnormal circulating pyrimidine concentration

Genes with this phenotype in their diseases (2):
- TYMP (thymidine phosphorylase): mitochondrial DNA depletion syndrome 1 (OMIM:603041, 1/1)
- POLG (DNA polymerase gamma, catalytic subunit): mitochondrial DNA depletion syndrome 1 (OMIM:603041, 1/1)
